Organism: Rattus norvegicus
Source: miEAA, miRBase Cluster precursor

microRNAs (2):
- rno-mir-203a
- rno-mir-203b

microRNA set: chr6 136704947 136705057
